# PD085773

Organism: Homo sapiens
Source: Probes & Drugs

Targets (6):
- BRD2 (bromodomain containing 2): biochemical pActivity 7.89; cellular pActivity 7.73
- BRD3 (bromodomain containing 3): biochemical pActivity 7.94; cellular pActivity 7.96
- BRD4 (bromodomain containing 4): biochemical pActivity 7.57; cellular pActivity 7.4
- CREBBP (CREB binding lysine acetyltransferase): cellular pActivity 6.17
- KMT2A (lysine methyltransferase 2A): cellular pActivity 5.02
- TRIM24 (tripartite motif containing 24): cellular pActivity 5.0
